Organism: Homo sapiens
Source: GenCC gene-disease validity submissions

Genes (1):
- TRDN (triadin): strong (autosomal recessive, Genomics England PanelApp); strong (autosomal recessive, Labcorp Genetics (formerly Invitae)) PMID:247606 PMID:280480; definitive (autosomal recessive, G2P) PMID:22422768 PMID:25922419; strong (autosomal recessive, PanelApp Australia) PMID:22422768 PMID:25922419

Disease: catecholaminergic polymorphic ventricular tachycardia 5
Identifier: MONDO:0014191
